Disease: focal dermal hypoplasia
Species: Mus musculus
Database: Alliance of Genome Resources disease annotations
Description: A syndrome characterized at birth by streaks of very thin skin (dermal hypoplasia), cutis aplasia, and telangiectases, and has material basis in heterozygous mutation in the PORCN gene on chromosome Xp11.23.
Identifier: DOID:2120
Synonyms: DHOF; FDH; focal dermal hypoplasias; FODH; Goltz's syndrome; Goltz-Gorlin syndrome
Parent terms: is a X-linked dominant disease; is a dysostosis; is a ectodermal dysplasia
Evidence codes: IEA electronic annotation; TAS traceable author statement

Associated genes (1):
- Porcn (porcupine O-acyltransferase): implicated, TAS (Porcn<tm1Vdv>) PMID:22412863; TAS (Porcn<tm1.1Vdv>) PMID:22412863; TAS (Porcn<tm1.2Lcm>) PMID:25451153; 3 more | implicated via orthology, IEA based on PORCN (Hsa)
